Importin-b N
Homo sapiens, Enrichr library Pfam InterPro Domains

Set type: genes whose proteins contain a domain or belong to a family
Resource: ftp://ftp.ebi.ac.uk/pub/databases/interpro/

Genes (14):
IPO8 IPO4 XPO6 RANBP17 IPO13 IPR001494 IPO11 XPO7 IPO9 CSE1L TNPO1 XPO1 IPO7 KPNB1
